# PMC10319845-mmc5.xlsx-siRelB RNAseq-siRelB Down

Organism: Homo sapiens
Source: Enrichr library Rummagene signatures
Set type: gene sets mined from supplementary tables of open-access papers
Resource: https://rummagene.com/

Labelled down (1093):
NIPSNAP2 ARL15 SEMA4D SLC41A2 GLTP MYH9 ABCF1 SRPK2 PODXL TMEM245 ADORA2B RNF130 SMPD1 RAB31 PRKAR2A DNAJC6 NPLOC4 CDA GNB4 PFKP ANKRD52 CSTPP1 CKAP4 ERCC6L2 NCS1
PLXNA2 GTF2I PABPC4 IL17RD MAN1A2 USP19 SMPD4 KIAA1549 TRPM7 SERTAD4 IARS1 ABCC10 CTIF GSN NCF2 MED16 SGMS1 ATXN7L3B BNIP3 ZNF532 NSD2 TCOF1 NR2F6 GTF3C6 SLC44A2
ZDHHC4 BRD9 DSP PCTP HIF1A FARP1 HMGB1 EFHD2 BCL9L SCFD2 CHD1 CNIH3 EIF4G1 NME6 MRPL37 AHCYL2 PSD3 MAL2 GNPTAB PIP4P2 PTBP1 NSMAF TMX3 TNRC18 CRTAP
WNT5B SHLD2 UXS1 HECW2 ARSJ MRPS6 USP34 CDK12 AURKA BHLHE40 CAMK1D CSK MSRB3 LIMA1 GRK2 TERF2IP SLC39A6 CDCA8 ITPR3 LEPR EXOC4 SVIL IL15RA PLAT RCSD1
AHNAK NDRG1 TMOD3 IL1R1 FNBP1 NGFR CRLF3 RHOD AHNAK2 CSGALNACT2 BCL2 MAPK14 SYNJ2 PDGFC EIF2AK1 SSH1 SLC9A1 PPP6R1 RAP2B MYO9B TMEM183BP MBD6 GNPDA1 SLIT2 JOSD1
ROR1 RND3 CTBP2 PARVA RAP1GDS1 EGFR RTN2 PRKAR2B L1CAM ABHD5 LRFN3 H2BC13 MBD5 IQGAP1 NCAPG2 LARP4B TAX1BP3 FOXRED2 ACTR1A CREB3L1 ULK3 PHF2 CMSS1 WNT9A HEBP2
SPPL2A OPA3 XRCC5 ARHGAP31 OTUB2 CCP110 CNOT8 POMGNT1 RELB EXT1 ARHGAP22 GNAI2 DHRSX NHSL3 ITPKB GTPBP6 FOXK2 ARHGEF11 NRROS TGFB2 DOCK10 TNIP1 PIGB PRKACB GLUD1
SCRN1 CORO2B CCDC47 SCARB2 NACC1 SETD3 STAC PRKY PRKCA CRTC3 CFAP97 BAZ1A LPCAT1 VTI1A UTRN MKNK2 NEGR1 DLG5 PBRM1 RASSF3 DCPS SZRD1 PLEKHM2 FAM120A CPLANE1
USP22 WWP1 DNAJB12 RPL7L1 BIN3 REXO1 PRRC2A BOD1 GALNT12 CPNE1 SEPHS1 FZD6 SYNE3 FXN MYO19 MEGF9 PTPRE PIK3CA PNPLA6 HIC1 NDST1 SERTAD2 VEGFC NMT1 DDAH1
H6PD AFDN ARMC8 MFHAS1 WASF2 ILRUN VSTM2L BLTP2 GPX7 NUDT15 TUBB MPZL1 RIN3 GLI2 ANKRD28 CEP55 GLS AP3S1 CALU TMBIM6 DUSP5 PMP22 NXN MAPK13 TMEM216
FBXL17 TNFRSF10D MBP ARPC5 CLIP2 TMED5 IGF2BP2 ADK SUDS3 AFF4 YWHAH MACF1 AZIN1 E2F6 DUSP7 CHSY1 KLF4 TTC7B SNX5 DNAJA1 F2RL1 PRMT6 SPRY2 ANK2 DSE
JAZF1 GJA3 NADSYN1 SSH2 MYOF B4GALT1 GCN1 TGFA FAM53B ZDHHC18 NET1 DENND1A GRB10 PCDHGB2 CCNYL1 PRELID1 STX17 POFUT4 GNAO1 FCF1 TMEM129 ZBTB7A DGKD PTPN9 ZCCHC7
TIAM2 TPM4 GINS2 ACTR3 TMEM164 B4GALT5 PPP3R1 TENM3 IRAK1 DPYSL2 MTFMT CSDE1 UNC13B PRXL2C CDK5R1 ABR CRACD TTC7A FAM114A1 AK4 SRD5A1 LMNA GPR176 SRM RAD21
KMT5A EIF2A ARSI OSBPL11 MAP2K1 PIAS4 YWHAZ HSP90AA1 CRACR2A SLC43A3 AHCYL1 NPAS2 TAF5L CENPQ FUT4 CDC50A COMMD7 BCL7B SLC38A1 TFPI UBE2L3 CCDC50 PNMA1 VANGL1 TBL1Y
TACC2 PTP4A2 CAMSAP2 BUD13 B3GNT5 ANO6 SMARCA4 SLAIN2 CHRAC1 APPL1 COL6A3 GALNT5 FOXN3 ACLY PLEKHA3 ZFP36L2 ZNF146 CDC42EP3 CEMIP NDRG3 GALNT7 PHF19 PHLDA1 TMED2 DCAF7
RAI14 FN1 PRNP CCDC15 RTN4 SACK1H RHOBTB2 HDGFL3 PXDN GLUD2 TRAM2 TBC1D25 LTBP1 DAG1 ADAMTS12 RABGAP1L ADGRG1 GBE1 DESI2 JADE2 ARRB1 MRPS27 MICB USP40 AGAP1
PEMT KIF20B CKS1B ABLIM3 EMB TET3 NOTCH1 TNFRSF10B TNFRSF10A IGFBP3 GLE1 HMGN2 STAT5B SCAMP4 SAMD4A RTN3 CDH4 BICRAL PPP1CA TMEM214 MICALL1 DALRD3 IMMT CMPK1 KAT2B
RYBP ANAPC1 MVB12B THAP12 MARK2 DERPC KIF5B BOD1L2 SF3B1 EIF2D PDE4A VEZT RNF135 NUP50 SMYD3 NOTCH2 TMEM250 MRGBP AMOTL2 MSN PAK1IP1 ITGB5 PRKAA1 CAV1 RRAS2
SLC2A3 WSB1 ESYT2 DOP1B MED14 FLNB STK24 SH3D19 CD2AP EEF2K GAS6 PDHB TBL1X RBMS1 CDK14 VEZF1 PSMD11 GLOD4 SLC37A2 PAPSS2 FSTL1 EPHB4 SKIC3 ACTN4 LRRFIP1
EMP1 AREG TAF9 RNF145 KLF6 RAP1B WNK1 P2RY2 ERO1A TRIB2 COPG1 ANXA3 PGAP6 ROCK2 CCL28 DUSP4 SSU72 BCAP29 STN1 SEC24D THRA KCTD12 TGOLN2 YIPF5 GALNT11
PPARG OFD1 COL8A1 PFKFB4 PPL PCGF5 MAP4K4 CLDN4 PANX1 AFAP1 NDEL1 DDR1 NADK F2RL3 CHST15 FBXO27 RIN2 BTBD1 ITGA3 CLIP4 PRKAG2 TUBB6 SNX6 RNF103-CHMP3 THSD4
TMCC3 PALLD HAS2 SFPQ FBXO17 EDN2 SLCO3A1 ERRFI1 AKAP12 VPS36 PLXNA1 CABLES2 DNAJB1 DNM2 PTMA YBX3 GXYLT1 BMAL2 EHF PGM1 AREL1 VPS8 MAN1A1 ADSS2 TSPAN9
DELE1 POGZ ZFP90 ZBTB43 DNAJC8 DNAAF9 SORCS2 EPHB2 CUX1 RDX GDI1 CDCP1 DPYD LSM5 EIF3B TUBA1A SMURF2 EMP3 ECE1 SLC38A12 ENPP1 HADHA EFCAB14 KAZN DDHD2
EHD1 ELK3 HDLBP UBE2E2 SUCLG2 ZNF704 PRDM4 RAB12 SPIDR ARF3 COPS7A AK4P3 EEIG1 CASK HPCAL1 POLDIP2 EXOC6 PRXL2A SDC1 ZNF395 OSBPL10 TGFBR2 CREBBP SLAMF7 SLC37A3
SOCS1 IPO9 FAM20B MZT1 PRR11 DOCK5 TMEM185B COL13A1 SLC7A1 MLLT1 ANGPT1 EXOSC1 TBK1 IDS STEAP3 PLCL2 TXNRD1 RBBP8 HSD3B7 MLXIP PHTF1 MINPP1 SLC9A7 VPS53 RAP2C
MYO5A HIPK2 CYB5R4 ARL4C PPIL1 MAN2B2 DEK STAG1 ATP8B2 MAD1L1 FAM20C COPG2 GOLGA4 PUDP PDP1 SDC4 CHST11 EPS8 SUSD1 TACSTD2 TRIM8 KDM4B GRIK4 MTDH PLEKHB2
SH3TC2 TIAM1 ZNF385A E2F7 ATL1 GPC1 RBMS3 MARCKS HSPA9 GNA12 AP1S2 MRC2 CD55 EIF5A2 TMEM183A ZFYVE21 GNB1 GOLGA7 NDE1 RCAN3 LMNB2 LIF OGFRL1 DGKZ ITGA6
NEK1 TANC2 HS3ST3B1 NFIX OAT KLF13 PPIB C2CD2 DICER1 PTPN21 TLN2 PTBP3 SLCO4A1 DVL1 LCP1 FRMD4A FZD8 DOCK1 COMMD8 SUPT3H FUT8 CDC27 CCND1 DNM1L MACROH2A1
LIMK1 ADCK2 DCBLD2 MFSD12 CNDP2 BUB3 PABIR2 KIAA0930 RRP1B TPM3 ACAT1 OPA1 CCNYL3 FBXW8 LAMTOR1 CDK16 CPPED1 NPRL3 ZBTB38 PHACTR4 ARPP19 MORF4L1 HP1BP3 ZEB1 PAN3
RHOB TRIM44 MAML2 XPR1 P4HA2 MORC4 GTF3A CCBE1 TRIP13 KLHL29 CIZ1 ASB2 DAP KDELR1 PRR3 SPNS2 ASF1B PFKL CTSC SLC35F3 RSU1 ZNF317 PACS1 GLO1 CTDSPL
PANX2 TNRC6C GRB2 TCF3 SLC25A43 OSTM1 NOL11 SGPP1 AP5S1 RBL2 TNPO1 HMGA2 VIPR1 DPP3 OSBPL1A TIMELESS ELF4 JDP2 STK40 TBC1D1 TMEM44 SLC2A14 ITGA2 BRD2 SHKBP1
WBP11 FLRT2 RAD54L PSMG2 SNAI2 USF2 USP9X UBQLN1 IFNGR2 TRIM47 SCD SHTN1 RASA3 VPS35L SHMT1 ZNF777 RAD23A PIP4K2A ARHGEF1 TNFRSF10C ENDOD1 MYD88 RAN EDEM1 CDKN2C
SENP2 ZNF598 TSNAX MAEA ZCCHC2 PTPN2 SAE1 ACTR8 DCTD MON1B TMEM158 PAFAH1B1 PLEC ACTB CLIP1 UBASH3B LPGAT1 TMEM41A YEATS4 HSPA5 PITPNM3 MMS19 TIMP3 WBP1L PKP4
PDCL3 SRP72 TGFB1I1 VAPB EFNB2 PCBP4 FAM171A1 CCNJL SRSF4 PRR14 KLHL4 DOCK9 GCNT2 DVL1P1 TBC1D4 OPHN1 SNX9 SIPA1L3 GMDS POGLUT3 ACACA SRPRA PRKX PTGR1 UAP1L1
MYADM FOSL2 PTEN MED22 STARD3 ARHGAP18 ALCAM GABPA ANKH AFAP1L1 GFM2 TRERF1 S100A2 GEM TBC1D22A MAP1B YEATS2 CCN1 AIDA ARHGEF3 PDIA4 CHST10 PITPNM2 MGLL THBS1
CDK4 CUL7 TGFBR3 SERPINH1 REPIN1 CCDC3 KCNN4 ATP2B4 SCARA3 CA12 ATP9A CARMIL1 USP14 SUMO2 NFIC KCNQ5 BCKDK RNF115 SNRPA1 ABCB10 CENPK CPED1 TRIOBP LITAF WIPF1
STX3 CLPTM1 LIMS1 SCOC ANP32B EXOC5 SH3RF3 ARF6 STC1 CSNK2A2 CELSR1 PRSS22 KCMF1 RAB11FIP1 CLMP PKP3 MSANTD3 DENND5A TAOK3 UFSP2 ATP1A1 PLPPR2 FRMD5 NCOA3 RALGPS1
SMURF1 BMPR2 ANTXR1 CCNYL2 FAT4 CORO1C LRRC61 POLA1 RPS6KB2 HSPD1 TMEM170A ZNF703 FARS2 TM9SF4 ATAD1 CHTF8 SRP9 MICA DYNC1LI2 DIAPH1 PGAM5 AK3 ANXA4 NRP2 UBE2S
UBE2F SMARCD1 CMTM3 KRT7 STK3 RAP1BL CDK6 TCEA1 DIAPH3 CASP7 PERP NCK2 MTCL2 FILIP1L VEGFA BMPR1A TGM2 CSF1 ILDR2 PLPP2 FBN1 PPM1A CALD1 ZNF804A IARS2
ACTG1 OGDH APBB2 EML4 PDSS2 TENT4A HEXIM1 CAVIN1 CCNY NR3C1 LRRC58 UQCRC2 FAM219A JAG1 PTPRA AGO1 B4GALT2 DIAPH2 YWHAG ST3GAL2 STX2 RETREG2 CALR PGGT1B CARM1
NRAS PCBP2 EBPL VGLL4 WRNIP1 TP53BP2 METTL9 OLFML2A MAMLD1 TTL SH3GLB1 RAC1 GOLIM4 RAD51AP1 URB1 FAM168A HSP90AA4P DUSP22 APOL6 EIF4G3 TFDP1 CD276 CHMP3 SLC11A2 RAB7A
NIBAN1 ACBD6 SMARCB1 PDK1 ME1 SF3B2 INSR LHFPL2 PTPRF SCAMP2 SH3BP4 USP11 THBD EDIL3 RBM3 FANCD2 MREG LOXL4 UBE2L5 AP3D1 SNTB2 MARVELD1 RANBP1 TBC1D5 FAF1
TBC1D9B HDAC9 NFATC2 PRMT2 RAB2A SEMA3C CTNS PRAG1 TSR1 SPRED1 MAP4 BAG2 GRK6 TNS3 G3BP2 CFDP1 TBC1D9 SUFU TFDP3 RBFOX2 RAPGEF1 CUL1 MTHFD1L SRSF10 OTUD4
AK2 CRTC1 UBE3C RNF4 CAST SNX21 CELF1 MFSD6 AGPAT3 BACE2 MAFG NFYA ZNF787 TPM1 TIMP2 CAND1 CHMP2B MCOLN3

Study: PMC10319845
